Disease: Hyponatremia
Species: Homo sapiens
Database: DisGeNET, curated associations
UMLS: C0020625
Class: Disease or Syndrome

Associated genes (4):
- AVP (arginine vasopressin): score 0.40; CTD; 1 papers
- TRPV4 (transient receptor potential cation channel subfamily V member 4): score 0.31; CTD; 1 papers
- IFNG (interferon gamma): score 0.30; CTD; 1 papers
- OXT (oxytocin/neurophysin I prepropeptide): score 0.30; CTD; 3 papers
